Organism: Homo sapiens
Source: DSigDB
Evidence: approved drug, PubChem bioassay activity

Targets (12):
- CYP3A4 (cytochrome P450 family 3 subfamily A member 4): Potency 10.0 uM
- CYP2C9 (cytochrome P450 family 2 subfamily C member 9): Potency 1.5849 uM; Potency 7.9433 uM
- PTGS1 (prostaglandin-endoperoxide synthase 1): IC50 0.003 uM
- AKR1C3 (aldo-keto reductase family 1 member C3): IC50 2.6 uM
- AR (androgen receptor): Ratio Potency (uM) 33.3603 uM
- ESR1 (estrogen receptor 1): Potency 0.0007 uM
- PPARG (peroxisome proliferator activated receptor gamma): Potency 3.8895 uM; Potency 11.8823 uM
- PTGS2 (prostaglandin-endoperoxide synthase 2)
- HIF1A (hypoxia inducible factor 1 subunit alpha): Potency 6.3096 uM; Potency 25.1189 uM
- TP53 (tumor protein p53): Ratio Potency (uM) 68.5896 uM
- SLC5A7 (solute carrier family 5 member 7)
- TARDBP (TAR DNA binding protein): Potency 15.8489 uM

Compound: Diclofenac sodium
